Organism: Mus musculus
Source: CellMarker 2.0
Tissue: Cortex
Condition: normal

Marker genes (1):
- Meg3 (maternally expressed 3): experiment (PMID 31611697)

Cell type: Neuron, Cortex
Cell Ontology: CL:0000540
Papers: High-throughput sequencing of the transcriptome and chromatin accessibility in the same cell. Nature biotechnology 2019 (PMID 31611697)
